Factor: JIL-1 (JIL-1 kinase)
Species: Drosophila melanogaster
Database: ChIP-Atlas target genes
Method: ChIP-seq peaks within 1 kb of the transcription start site, averaged over public experiments; at most 1,000 genes are listed

Genes ranked by mean peak score (1000):
ORY, unc-5, Galphai, Tpst, CG46311, Tlk, Rala, CG43693, TER94, sgll, CG2993, Sar1, CG1354, PhKgamma, mtSSB, Rubicon, RpS11, CG3358, RpL30, Socs36E, CG17681, Atox1, ush, shot, CG13896,
dco, nemy, Reg-2, nej, bark, CG13306, Abl, N, nrv2, htk, Men-b, CG6051, Vha55, Snx3, CG4293, Appl, InR, CG9902, Lac, ro, Tak1, T48, lectin-22C, Su(dx), snRNP-U1-C,
gukh, gudu, CG5149, CG3009, cindr, wgn, cib, P5cr-2, CG5823, CG42788, CG3626, SNF4Agamma, CG31279, Fntb, RabGGTa, CG31909, Dlg5, CG4970, Svil, CG7692, MCU, Aps, BTBD9, Atg8a, csw,
Reck, lace, RpS28a, Mgat2, Axn, CG10600, CG32301, pico, Nup205, CG12054, ATPsynC, Snp, CG13501, RpL23A, Sxl, Fkbp59, Tfb5, Rtnl1, CG31917, Tsp42Ee, Tsp42Ed, mRpL13, CG10602, CG14990, bcd,
Mpcp2, CG43246, Sap-r, Lnk, CG12236, alt, CG7655, LanB2, CG6073, CG34130, CG6621, tzn, CG3698, prage, Adar, betaCOP, Dis3, Rrp5, jumu, tun, CG8249, CG9171, fl(2)d, CG13339, Lk6,
CG2059, CG1677, zpg, Rexo5, CG2924, CG11050, CG4174, CG13380, esc, CG14414, Pomp, SelT, CG11964, RpL23, CG13531, snRNP-U1-70K, nanos, CG11779, Fuca, CG11714, nxf4, eIF4G2, CG33111, RpL22, Mfe2,
GstS1, shps, RhoU, Naxe, CrebB, inc, CG14795, Top2, CG10026, CG43658, UQCR-Q, Ziz, Obp28a, frtz, dod, Unc-115a, dmpd, CG31637, tko, Drat, Cyt-b5, CG31021, CG2246, CG10232, Meltrin,
Mapmodulin, unk, CG3548, ATPsynF, CG8306, CG13689, Atpalpha, alph, CG31041, NAT1, LysB, Hacd2, mus301, Setx, Etf-QO, Pits, fal, CG17746, r-l, dmrt93B, CG13430, BORCS7, CG42340, CG3918, cno,
goe, THADA, Hers, wcy, CG4949, jar, CG2790, CG12851, CG13917, RpS17, MTF-1, Snx27, Pde11, RpL37-1, RpL37A, mthl14, E(bx), smg, CG5087, apt, CG30184, mEFTs, Dhc36C, pkaap, crp, mnb,
CG6788, CG33170, CG33169, CG42354, CG42353, Eaf, Myo31DF, CG6094, CG8611, CG15160, CG9175, Sirup, RFeSP, CG7227, Rab26, Pc, Npc2b, grn, Ptpmeg2, Pgant4, mRpL53, CG33155, AGO1, bam, raskol,
CG8173, PlexB, His2A:CG33808, Gyf, CG2017, l(3)80Fg, Unc-76, CG16903, mthl1, SNRPG, stl, CycB, DPCoAC, CG5180, beta-PheRS, CG13096, CG12986, trbd, dmt, Uba1, AMPdeam, pdgy, CG9030, Oatp30B, Ufd1,
NaPi-III, His2B:CG33904, His2B:CG33898, His2B:CG33896, His2B:CG33894, His2B:CG33892, His2B:CG33890, His2B:CG33868, Fam92, CG11444, CG15025, eIF3d1, Set2, CG1998, CG3808, g, DJ-1alpha, Np, CG32473, ASPP, His2B:CG33910, His2B:CG33908, His2B:CG33906, His2B:CG33902, His2B:CG33900,
His2B:CG33888, His2B:CG33886, His2B:CG33884, His2B:CG33880, His2B:CG33878, His2B:CG33870, bun, Rpp20, Pi3K68D, COX6B, CG33932, CG18809, H, sp3, His2A:CG33865, His2A:CG33862, His2A:CG33850, His2A:CG33847, His2A:CG33844, His2A:CG33841, His2A:CG33838, His2A:CG33835, His2A:CG33832, Ubc6, CG6282,
CG5989, Cpsf160, Asx, CG13949, CG42680, Sur-8, CG34280, CG34279, Hrs, CG6040, drongo, CG42495, CG16964, l(3)psg2, CG3407, CG14903, Ugt316A1, Sfxn2, EDTP, Shrm, PAN3, CG32486, aqz, Nsf2, ecd,
CG13806, ND-20, bel, Tpr2, vg, CG6479, hpo, CG15120, Sfp26Ad, Gpdh1, CG18766, His2B:CG17949, eEF1alpha1, ERp60, Exn, yem, Ctl2, RpL15, CG5674, Mbs, Diap1, Klp98A, RpL41, NaCP60E, RpS21,
CG32196, CG3104, Mat1, LeuRS-m, Dhc64C, spg, Apc, mRpL47, Kdm3, CG8176, CG5273, Drp1, Srrm1, RYBP, RpL17, His2B:CG33882, His2B:CG33876, His2B:CG33874, His2B:CG33872, retm, frj, Ugt36A1, Ogdh, TfIIEalpha, ec,
raw, Syn2, Lasp, Dab, CG43954, mys, fs(1)h, tant, Jon65Ai, fs(1)N, DAAM, Teh1, His2A:CG33829, His2A:CG33826, His2A:CG33823, His2A:CG33820, His2A:CG33817, His2A:CG33814, His2A:CG31618, OXA1L, cnc, Orc4, CG12849, RpS3A, CG18508,
Fib, CG5886, CG3085, CG14545, CG8675, CG13912, RhoGEF3, Socs16D, Ets97D, TfIIA-S, Pli, IntS6, Rrp42, Prosbeta1, unc, mtd, Tim17b1, CG15445, sktl, dup, SRPK, Pym, RpS29, Gnf1, sowah,
Cks30A, Sgt1, Larp4B, Acsl, Eaf6, bdg, CG4238, RpL3, CG6693, Tm1, Zmynd8, milt, CG6966, AdipoR, CG15531, dgt1, CG6023, CSN6, PheRS-m, alphaTub84B, Tailor, CG17141, cyst, plx, RpS15,
Rab23, CG4927, CG13192, mdy, c12.2, c12.1, CG6345, Prosap, Diedel, CG2310, CG10011, RpL34b, CG8132, alc, CG8788, CG44286, yrt, Asator, Ero1L, CG9630, CG7707, Fbxo42, Afg3l2, CG3045, pyd,
Cbl, nod, ix, CG12384, Mgat1, CG43308, RpS14a, Dhdds, Caf1-180, timeout, CG34308, Rop, Ras64B, CG44249, CG9776, CG14645, CG9988, CG4627, AQP, COX7AL2, kis, Act42A, Fancm, Tsp96F, SppL,
HisRS, CG6470, Bx, His2A:CG33859, His2A:CG33856, His2A:CG33853, Spt20, CheB93b, Galphaq, CG45086, aus, Cnx99A, polo, Tgi, Abp1, stx, ras, DCTN5-p25, mbt, bbc, Spec2, RpL13A, Dph4, CG31886, CkIalpha,
eIF2Bepsilon, Ocrl, RpL38, Ire1, Mrm2, Hr39, CG31626, Ptpa, CG9662, CG15412, Axs, mtgo, Tpi, CG30059, Ing3, CG40228, Scr, Abd-B, CG4502, Sec61alpha, Daxx, CG7785, p47, su(w[a]), QIL1,
CG31928, Tsp42Ea, CG30159, heph, Pvr, CG2003, CG43121, eIF4E1, CG3744, CG31381, CG11089, CG6791, Galk, CG5068, CG12702, pzg, CG12974, Poc1, rtv, Dlic, CG8366, bs, pbl, jagn, PpV,
CG8281, IFT52, COX5B, p23, CG7120, Rtf1, RpL7, Ripalpha, RNASEK, Mtmr6, Art4, CG5214, CG17734, kibra, CG4822, CG31998, plum, Wdr62, toc, Prtl99C, Atg16, pippin, egg, Lcp9, CG3594,
rdgBbeta, Ehbp1, trx, RpL11, Rtel1, Taf1, sordd1, Cyfip, Fkbp39, CycA, CG42592, RIOK2, GlnRS, CG34250, egl, Taf7, EMC1, CG13560, Tis11, CG34033, CG1648, CG33453, Sin3A, Amph, gw,
Remo, px, Trf4-1, CG31457, CG12112, CG11362, CG8230, P5CDh1, CG14563, arr, CG5114, mor, Tsr1, Hel89B, HBS1, Fmr1, CG12025, step, norpA, mRpL33, CG1416, tud, ast, S, Pez,
Cpr, mRpL27, RpL27A, CG15435, Secp43, ND-B8, CG8927, CG33557, Dna2, kuz, B4, Sos, CG16888, mRpL1, CG9626, CG43711, CG7546, kek4, Yeti, CkIIbeta, Dcps, Prx2, vig, Ilk, Trmt112,
Frl, CG13484, Dpit47, Adf1, CG7920, CG32409, CG42662, Cdc6, cyp33, CG3631, CG34194, cnn, Golgin97, CG4364, CG40045, CG3662, Jra, Cdc27, CG2991, Sf3a1, Irc, Usp15-31, hoip, UbcE2H, Pka-C1,
CG9344, mTTF, Atx2, His4:CG33909, His4:CG33905, His4:CG33903, His4:CG33901, His4:CG33889, His4:CG33887, His4:CG33885, His4:CG33883, His4:CG31611, e(y)3, Rcd-1, Sac1, Psf1, CG32318, CG18011, Kank, CG18528, CG42446, CG17931, CG12391, r, Hydr1,
Fsn, Dp, Nemp, CG18659, Nelf-A, PolE1, CG3337, lap, CG10055, imd, Dp1, Khc-73, CG5510, Gyg, CG44245, botv, CG15117, aux, Yif1, CG6425, pigs, Su(var)2-HP2, Sec61beta, nsl1, hppy,
Acyp2, lectin-24Db, VhaAC45, Tbcc, Gnptab, ftz-f1, scra, Cortactin, eIF2A, CG3638, CG1360, AnxB9, Or9a, Neb-cGP, nudC, CG9674, Egfr, PIG-Wb, Gk2, Pop2, CG6928, CG31810, galectin, klar, Nct,
CG7006, CG3651, Smyd4-4, SkpB, unc-4, xmas, baz, CG9018, ACXD, eIF3a, CG1074, CG34288, REPTOR, Hsp70Ba, CLIP-190, tai, Claspin, PAN2, AIMP1, ena, CG8435, tex, mud, vap, Echs1,
CG8635, CG12698, Plp, Cul1, CG12159, mld, SCaMC, CG30020, ZnT49B, Eip75B, CG8778, simj, c(3)G, pre-mod(mdg4)-O, pre-mod(mdg4)-N, pre-mod(mdg4)-AA, mei-S332, Vrp1, Dpm3, Hnf4, CG31516, CG13893, Agpat1, CG31076, CG10874,
CG34054, lute, ND-B14.5B, MEP-1, scrib, CG9304, fray, CG7694, CG11030, Mtpalpha, PMCA, Hcf, Sgt, BicD, oc, GlcAT-S, l(2)gl, Polr2F, Mnn1, NijB, S6KL, CG6961, CG33632, P58IPK, NFAT,
CG5877, Gug, CG6983, dre4, Tmem18, Dyb, DUBAI, Tep2, Ir60e, CG31816, CG13585, ATPsynB, msl-1, CG10336, Lrch, CG2691, CG2656, CG14610, ey, a6, Zdhhc8, BCL7-like, CG2082, tefu, Hsc70-4,
wap, Usp2, Crtc, zip, uzip, atl, Wsck, tou, RpS15Aa, CG15747, mam, VhaPPA1-1, Capr, CG9143, PolA1, tay, Ubr1, Sox21b, CG6420, CG14244, Polr1H, GILT2, fy, emb, zf30C,
SkpA, Hmt4-20, HnRNP-K, Atg13, CG30289, Phm, Pask, NLaz, HemK1, CG11095, scramb1, Tmhs, Aprt, tral, sti, NUCB1, Gdap2, CG10038, msn, RpL8, CG9875, CG3500, sli, Sfmbt, CG5439,
CG43925, PolrMT, CG14339, mldr, Rpt4, PolQ, BORCS6, Dd, CSN7, CG1486, Idh3b, Ulp1, CG32812, Bub1, Nin, usp, ScsbetaA, CG4313, Actn, ana3, CG8839, wake, loco, ball, His2Av,
SmE, CG34132, pr, neb, mRpL3, ifc, Graf, wkd, shn, SP1173, car, TM4SF, Grip84, CG11360, su(Hw), Spn, Polr2I, l(2)k10201, Non1, RpS7, Rca1, Anp, Jasper, CG15528
